# positive regulation of positive chemotaxis

Organism: Homo sapiens
Source: Gene Ontology annotations
Aspect: biological process
Evidence codes: IDA direct assay; IEA electronic annotation

Any process that activates or increases the frequency, rate or extent of the directed movement of a motile cell or organism towards a higher concentration in a concentration gradient of a specific chemical.

Genes annotated directly (7):
- CDH13 (cadherin 13): involved in, IDA PMID:16013438
- F2RL1 (F2R like trypsin receptor 1): involved in, IDA PMID:17991872
- F3 (coagulation factor III, tissue factor): involved in, IDA PMID:17991872
- F7 (coagulation factor VII): involved in, IDA PMID:17991872
- KDR (kinase insert domain receptor): involved in, IDA PMID:7929439
- NTRK3 (neurotrophic receptor tyrosine kinase 3): involved in, IDA PMID:23027130
- VEGFA (vascular endothelial growth factor A): involved in, IDA PMID:12744932; IDA PMID:7929439

Genes annotated directly: involved in, IEA (4):
- SMAD3 (SMAD family member 3)
- S1PR1 (sphingosine-1-phosphate receptor 1)
- ITGA2 (integrin subunit alpha 2)
- CASR (calcium sensing receptor)

Further genes annotated to more specific terms (11):
- AZU1 (azurocidin 1)
- CREB3 (cAMP responsive element binding protein 3)
- CXCL12 (C-X-C motif chemokine ligand 12)
- CXCL8 (C-X-C motif chemokine ligand 8)
- IL16 (interleukin 16)
- NTF3 (neurotrophin 3)
- PGF (placental growth factor)
- SCG2 (secretogranin II)
- VEGFB (vascular endothelial growth factor B)
- VEGFC (vascular endothelial growth factor C)
- VEGFD (vascular endothelial growth factor D)

Identifier: GO:0050927
Synonyms: up regulation of positive chemotaxis; up-regulation of positive chemotaxis; upregulation of positive chemotaxis
Parent terms: is a positive regulation of chemotaxis; is a regulation of positive chemotaxis
Regulates: positively regulates positive chemotaxis
Child terms with annotated genes: induction of positive chemotaxis (12)
